# abnormality

Organism: Homo sapiens
Source: Harmonizome dataset GeneRIF Biological Term Annotations
Set type: biological term
Association: gene-biological term associations from literature-supported statements describing functions of genes
Measurement: association by literature curation

Genes (167):
FHIT, HBA2, PRSS1, TAC1, EZH2, HTT, CCND1, APOC1, LILRB4, EDN1, EGFR, JAG1, ATP2A1, KCNJ2, PHF6, MSN, STOM, KLK1, EPB41, ATF3, PRKN, FLT3, KMT2A, MYC, TFE3,
ACE, COL6A1, ERCC2, MAPT, RDX, SNCA, FGF23, PIGA, DLX5, STGC3, FOXN1, CD200R1, TSHR, HGF, DLX6, STAT5A, NOD2, FLG, STAT5B, CYP4V2, MAOA, APOB, HPSE, MGMT, KCNH2,
ENG, GNAS, NPM1, TSC1, RANBP1, PVT1, CHGA, RTN4R, IRF4, CDH1, MET, PLP1, CYP11B2, EZR, INHA, SHH, CTAG1B, EXT1, POLG, SRA1, ECT2, APP, TP53, AURKA, TNF,
MYH9, CBS, PRPS1, PAX6, BDNF, NOTCH1, HTR2A, ALK, GH1, VWF, TLR9, PLG, GCH1, PRPH2, NUP98, JAK2, ESR1, HAX1, PLSCR1, CD44, RARB, ETV6, IL10, LHB, VHL,
SCN1A, KCNJ8, ABO, TUBB2B, CREBBP, SOD1, PTEN, PAFAH1B1, GFAP, ABL1, CFTR, NFKB1, CD19, PRKAG2, MMS19, KIT, AR, WT1, PDCD4, OBSCN, PRNP, PAX2, CENPS, GUCY2D, CDKN2A,
RUNX1, KCNE1, SCN5A, MUSK, CDKN2B, DRD2, CASP3, TBX1, MLF1, ARVCF, JAK1, RETN, FGFR3, H19, PRKACA, IRS1, FKBP5, INS, MYH7, DAZ1, PPARD, LORICRIN, COL4A5, KCNJ11, BPY2,
ACLY, SHOX, FCGR2B, PTGS2, EXT2, CD46, MAPK1, CFH, CYP1B1, HPRT1, ERBB4, FMR1, IGH, MMP3, LCK, COMT, USP9Y
